Organism: Homo sapiens
Source: Probes & Drugs

Targets (17):
- MAPT (microtubule associated protein tau): biochemical pActivity 5.05
- MITF (melanocyte inducing transcription factor): cellular pActivity 4.88
- RAD51 (RAD51 recombinase): biochemical pActivity 6.4
- HTT (huntingtin): biochemical pActivity 5.05
- NSD2 (nuclear receptor binding SET domain protein 2): biochemical pActivity 5.92
- THRB (thyroid hormone receptor beta): biochemical pActivity 5.1
- GALK1 (galactokinase 1): biochemical pActivity 4.92
- L3MBTL1 (L3MBTL histone methyl-lysine binding protein 1): biochemical pActivity 4.4
- RECQL (RecQ like helicase): biochemical pActivity 4.4
- FBXO3 (F-box protein 3): biochemical pActivity 6.45
- NPSR1 (neuropeptide S receptor 1): biochemical pActivity 4.6
- ATM (ATM serine/threonine kinase): biochemical pActivity 5.4
- RORC (RAR related orphan receptor C): biochemical pActivity 4.8
- DNAB: biochemical pActivity 5.35
- BLM (BLM RecQ like helicase): biochemical pActivity 4.55
- ALDH1A1 (aldehyde dehydrogenase 1 family member A1): biochemical pActivity 4.65
- TGR: biochemical pActivity 4.45

Compound: MLS000765181
